PBMC-L3-Plasma Cell
Homo sapiens, Enrichr library Azimuth 2023

Set type: marker genes of a cell type
Resource: https://azimuth.hubmapconsortium.org/

Genes (9):
ITM2C, CD79A, DERL3, TNFRSF17, TXNDC5, TXNDC11, JCHAIN, IGHA1, POU2AF1
